Gene set: GOBP_NEURON_DEVELOPMENT
Species: Homo sapiens
Database: MSigDB 2026.2.Hs, GO biological process
Description: neuron development
Exact source: GO:0048666

Members (960):
ADAT3, RAB8A, EFNA1, SCN1B, SRCIN1, RB1, ITSN1, YTHDF1, EIF2AK4, PTPRM, CIB1, ARFGEF1, CUX2, SLITRK1, PRNP, NEUROG3, ANKRD24, SULT4A1, KIAA0319, IL6, THY1, C3, NREP, ATL1, NECTIN1,
RETREG3, NTNG1, CAPRIN2, ADNP, SEMA5A, NTN3, FYN, NDEL1, FOLR1, S100A6, ARHGAP32, PPP1R9B, RAPGEF6, SHANK1, DHFRP1, MAP1A, ITGA1, KHDC3L, ITGA4, RUNX1, STRN, RIMS2, THOC2, SNX32, SEMA6D,
MIR222, GAK, SFRP1, GAS7, SIN3A, BMPR2, HES1, WNT3A, LRRC7, TBCD, CFLAR, RTN4R, NEDD4L, CHRNA7, SEZ6, ZPR1, GSK3B, SEMA4B, CDH1, BRSK2, RGS2, BSG, MEGF8, TRPC5, CXCL12,
CAMSAP3, SMURF1, AFG3L2, ITSN2, RDH13, AKT1, ATP8B1, PBX1, MBOAT1, GRXCR1, ISX, LPAR1, KATNB1, ANAPC2, MYCBP2, KLK6, S100B, DENND5A, PLPPR5, STK11, PALLD, NDRG4, UNC5C, CHODL, DOCK10,
TULP1, ABI2, USH1C, WASL, APOA4, RYK, MYPN, CPEB3, RTCA, SVBP, DAB2, CLASP2, UNC5D, DCLK1, LIMK1, RIC1, SLC23A2, SEMA3C, CNTN4, SYT17, GPRASP3, YWHAZ, VAPA, EPHA3, EPHA10,
PTN, NEUROD6, FEZ2, WNT7B, ANK3, IQSEC1, BHLHA15, MIR133B, SH3GL2, MINK1, MAP2, TIAM1, MAPK8IP3, LZTS1, ACTBL2, CLRN2, STYXL1, ARF4, ATF1, NRP2, RTN4IP1, SYT2, ACTB, PBX4, EDN1,
TH, TBR1, CDK5, TPRN, IGSF9, MDM2, CDH23, EHD1, DLG5, ANOS1, PTPN9, OPCML, MAP1S, SCARF1, SPG11, HDGFL3, SEMA3E, NEUROD2, DSCAM, NEXN, RGMA, EEF2K, BHLHE22, CACNG7, RUNX3,
MAG, IL15RA, CSF1R, PAFAH1B1, CNTN5, ATOH7, PMP22, SLC39A12, SMO, ARL3, ADAT2, GSK3A, PARP6, DBNL, RNF6, MYOT, PRKN, MOV10, RAB6B, CPNE6, TMEM106B, NFE2L2, DZANK1, CD38, PHOX2B,
NR2F1, LHX9, NPR2, CTNNA1, MGARP, EZH2, CNTF, PGRMC1, MIR431, ARHGEF25, WNT7A, MAPK8IP2, TWF2, CTNND2, CAMK2B, FOXB1, ABITRAM, CELSR1, MARK1, UGDH, ADCY10, UNC13A, CNTN1, ARMCX5-GPRASP2, RHOXF2B,
RIMS1, RAB21, DVL1, NTRK2, RET, AVIL, NEFH, SGK1, PAQR3, LYN, PTK6, DIP2B, NCAM1, NTRK1, NPY, ROBO2, EPHB1, LMO4, RORB, GABRB3, POTEJ, OPHN1, PPP1R12B, XBP1, EFNA2,
EPHA7, SKIL, FARP1, APLP2, BMPR1A, LZTS3, SLITRK4, PLXNB3, ARK2C, PAK1, KIAA1755, CAMSAP1, CPNE9, ZDHHC17, RHOXF1, LRP4, NMNAT2, ABI3, SS18L1, CTTN, KCNB1, P3H1, STMN4, B4GALT6, UNC5B,
CX3CL1, SSNA1, APOD, CPNE5, OLIG3, RAB3A, RAP1A, PPP1R12C, SIPA1L1, TRPV4, GPM6A, CFAP418, PITPNA, NRXN3, EFNB1, SEMA4A, APLP1, BAG5, SZT2, TUBB3, KIDINS220, OLFM3, SLITRK2, EMB, NRTN,
ZDHHC15, ARHGAP33, SMIM45, CRB2, SCARB2, MIR219A1, EFNA5, VEGFA, NCKAP1, ZMIZ1, CAPRIN1, POTEE, NEUROD1, DLG4, ZNF365, DKK1, RAC1, KANK1, PBX2, DAG1, ANKRD27, CDKL5, MANF, NLGN2, CYFIP1,
VPS13B, NEUROD4, PRMT1, GDNF, TNIK, LRRK2, PLA2G10, CPNE1, FIG4, PLAA, FGF8, TMEM216, MPDZ, ADGRV1, VIM, INPP5F, GOLGA4, SRRM4, POU4F2, PPP1R12A, ACTL6B, GRM5, PTPRH, CRMP1, TRIM46,
SF3A2, ZFYVE27, CUX1, RP1, PAX2, CYFIP2, TAOK2, POU4F1, ALK, KCNIP2, EPHB6, SYT1, RAC3, UHMK1, NPTN, EPHA4, PPP3CB, LGR6, PRAG1, BLOC1S1, PTEN, SEMA3A, ISLR, LRP8, STX1B,
ESX1, CLN5, OTOGL, MYOC, MT3, KIF26A, MAP1B, BLOC1S4, NPTX1, PLEKHG4B, NLGN1, JUP, SNAP25, PAK3, SRGAP2, CDK16, TSKU, KIFBP, TNR, RAB10, NOVA2, PTPRK, ALX1, MAGI2, DLG2,
FBXO38, NSMF, USP9X, DRD2, SYT4, DCHS2, POSTN, MYLIP, PLK5, RASGRF1, FBXO7, LAMB1, SLITRK3, CDK5R2, PTPRG, ROBO3, CNTN6, PLXNB1, RAP2A, DBN1, MIR210, CBFA2T2, SPOCK1, STX3, ISL1,
NGEF, ULK1, SPRY3, OGDH, LST1, PPT1, RAB6A, BRSK1, DSCAML1, KDM1A, PCARE, APBB1, TIAM2, FIGNL2, STAU2, MCF2, PTPRT, SLC4A7, PBX3, EPHA6, MAP6, SOS1, SLC44A4, PTPRS, PDLIM5,
SLC25A46, SLIT3, NRXN1, ACAP3, UNK, BCL11A, WHRN, SMAD3, NTNG2, MARK2, YWHAH, NOTCH3, DDX56, RAB11A, KIF21A, ETV1, MACF1, NYAP1, SERPINI1, C12orf57, DRGX, DICER1, FARP2, NFIB, ALKAL1,
SPTBN4, SLIT2, MAP4, FKBP4, PTPN1, TUBA1A, PLXNA1, NRL, S100A9, HMGB1, ARHGAP4, ENC1, NTF4, CARM1, KALRN, SPP1, INS, PAK2, PTPRO, RAPGEF1, GPRIN2, CRTAC1, RTN4, ADGRB1, STMN2,
HECW1, GFRA1, GORASP1, RTN4RL2, MYO16, CHRNB2, GRIP1, ROCK1, ALKAL2, FRYL, ROBO1, TUBB2B, KAT2B, GRM7, C1QA, PLPPR4, UGCG, TRIO, TRAK1, PARD6B, GRIN3A, ULK2, CHN1, HDAC2, LHX8,
NRN1, BICDL1, VPS54, CPNE8, TMEM108, VASH2, NRCAM, GABRB1, NOTCH1, SMAD1, ADCY6, PLXNA3, ARF6, ERCC6, SETX, TANC2, KNDC1, LRP12, GPC2, ALX3, GBA2, ZNF804A, MYO9A, PCDH12, MEF2A,
CERS2, VASP, MICALL2, IL1RAPL1, ARSB, VSX1, FGF13, ACP4, PQBP1, SEMA3D, NOTCH2, BTG2, EPHB2, MAP3K13, DPYSL3, MYO3B, ANKRD1, L1CAM, SLITRK6, ADGRB3, ARTN, GDI1, KLF7, SIAH1, LGI1,
EPO, PSD, PRKCQ, NTF3, NCKAP1L, ALX4, KIF1A, LHX6, GHRL, MDK, FZD3, EPHB3, ABL1, SHTN1, IFT88, MMP2, FBXW8, PTPRD, MAPRE3, SEMA4D, CAMK1D, AGER, GLI2, OLIG1, GFI1,
ZMYND8, ARC, VANGL2, CDHR1, CLSTN3, PRICKLE2, DAB2IP, PRKG1, NLGN3, PDZD8, SYT3, RNF157, SPAST, ULK4, FES, EDNRB, IMPACT, BMP7, CDC20, NDNF, TBC1D23, CD3E, SRF, DVL3, PSEN1,
RPGR, LHX1, RAB37, ROBO4, AREG, MYT1L, DRD1, NCS1, EFNA3, AMIGO1, GABRA5, NBL1, NEO1, LGI4, PTK2, SOD1, EPHA8, NTN1, ARHGAP35, SHH, CDK5R1, CDNF, MINAR1, NRP1, IGF2BP1,
ISLR2, BDNF, TOPORS, SEMA3G, ENAH, TAOK1, NEUROG2, HMCN2, DOCK7, BLOC1S6, PALS1, ALS2, METRN, DRAXIN, ACTG1, APP, PREX1, RTN4RL1, ADGRF1, LRP2, LLGL1, ST8SIA2, PSPN, CHRNA3, FOXO6,
PARD3, FAT4, TMEM132E, EFNA4, CELSR3, ATP8A2, EDN3, LLPH, USP33, ADAM17, NEDD4, TUNAR, ARHGEF40, HS6ST1, PLS1, FMR1, CTNNA2, BTBD3, EVL, CDHR2, STK24, CFL1, CNTNAP2, FLRT3, CNTN2,
BBS4, TENM2, LTK, NTN4, RIT2, GABRB2, POU3F2, MAP7D2, BHLHE23, COBL, ADORA2A, ATAT1, FZD4, TRPV2, OTX2, MAP2K1, AGRN, PLA2G3, SEMA3B, PICK1, BMP5, ISL2, ATP7A, NFASC, RAB29,
SLITRK5, SMN2, CDC42, PTPRJ, IL2, OSTN, PRKCI, DVL2, KREMEN1, EFHC2, FLRT1, CAMK2A, MICALL1, PLXNA4, REST, MFSD2A, CDC50A, CASP3, MICOS10-NBL1, JAK2, OBSL1, ATOH1, EFNB3, CAMK1, BRINP1,
SAMD7, SEMA4C, AMIGO3, MYO7A, B4GALT5, STMN1, BLOC1S5, NGF, GFRA3, PPFIA2, ABL2, BLOC1S3, TNN, APOE, CEP290, SHANK3, PLXND1, EPB41L3, ITM2C, PLP1, ZNF296, CUL7, MIR200C, KLHL1, WASF1,
GPR37, NCKIPSD, SAMD11, PUM2, STXBP1, SFRP2, TOX, PTK2B, STRC, DGUOK, CELSR2, DPYSL5, SMN1, PTPRU, SHOC2, UNC5A, ZNF335, SCYL2, PHOX2A, DCC, PLXNC1, LRRC4C, FRY, BAIAP2, WNK1,
SAMD14, TGFB2, CAMK2G, GRN, SEMA6B, CSPG5, DMD, TSC22D4, SNX3, TSPO, OLIG2, PLXNB2, SARM1, C21orf91, SLIT1, CCDC88A, ACTL8, KCTD12, GPRIN3, KIF20B, AUTS2, SEMA7A, PTPRZ1, DIP2A, MUL1,
STMND1, ALCAM, UBB, PACSIN1, ASCL1, ATP1B2, EPHA5, RUFY3, DGKG, PDZD7, ITGA6, SCLT1, EDNRA, KIF13B, DNM2, EFNB2, NCDN, DTNBP1, CCK, AHI1, PTCH1, CTNNB1, WNT5A, UCN, FRMD7,
ATXN10, UQCRQ, SEMA4F, PTK7, SEMA4G, RASAL1, KIF5C, TENM3, VLDLR, SERPINF1, FAM151B, BLOC1S2, BOC, NEURL1, PRICKLE1, SEMA3F, RAB13, PRKCA, ATCAY, TOR1A, NAV2, NYAP2, RELN, RAPGEF2, ARX,
SHOX2, SDC2, CSMD3, NRN1L, TENM4, SLC9A6, DIAPH1, CNTNAP1, EP300, CDKL3, OMG, ADCYAP1, MTR, PHACTR1, TRAK2, VRK1, NEUROG1, FEZ1, SCN11A, POTEKP, NTM, RHOXF2, TNFRSF21, SLC30A1, SRGAP2C,
ANKS1A, WASHC5, PRKD1, SNAPIN, C9orf72, LINGO1, OLFM1, LYPLA2, FZD1, MTCH1, POTEF, DISC1, SLC12A5, KLK8, MEF2C, ARHGAP44, FGFR2, GPRIN1, PLEKHG4, NUMBL, NRDC, ATP9A, DHX36, UGT8, SEMA6A,
RPS6KA5, PPP1R8, CDH2, DHFR, CAMSAP2, TDP2, KCNQ1, RND1, EDN2, FUT9, GPM6B, TENM1, ECE1, RAB17, PPP1R9A, TBC1D24, RAB35, NEU4, IGLON5, TNXB, SEMA6C, POTEI, SEMA5B, MIR221, STMN3,
MAPT, MEST, GAP43, HECW2, LONRF2, TRAPPC4, PRDM12, INSM1, RP1L1, NELL2
